Organism: Xenopus laevis
Source: Xenbase phenotype annotations

Genes whose perturbation gives this phenotype (1):
- fus.S (FUS RNA binding protein S homeolog): morpholino injection PMID:22713872

Phenotype: abnormal marginal zone morphology
Any unspecified morphological anomaly of the marginal zone, such as, for example, abnormal shape or colour.
Identifier: XPO:0102026
Synonyms: abnormal morphology of marginal zone
